Transcription factor: Isx (intestine specific homeobox) (part 4 of 5)
Species: Mus musculus
Database: UniBind robust binding sites
Method: ChIP-seq peaks with a well-placed motif match, within 1000 bases of a transcription start site; from most of the collection's experiments

Genes with a site, most supported first, continued:
ENSMUSG00000101316, Fbxo48, Eldr, Plek, Pno1, Dnaaf10, Gm16140, Rab1a, Gm12036, Peli1, Vps54, Gm12039, Ugp2, Gm12043, Wdpcp, Mdh1, Gm12052, Cct4, Usp34, Ahsa2, 1700030C12Rik, Gm47279, Pus10, Pex13, ENSMUSG00000087741,
Papolg, ENSMUSG00000084769, Bcl11a, Gm12066, Vrk2, ENSMUSG00000068314, Ccdc85a, Ccdc88a, Rps27a, Clhc1, Bod1, Nsg2, Il9r, Rhbdf1, Nprl3, Stk10, Efcab9, Ranbp17, Lcp2, Insyn2b, ENSMUSG00000085090, ENSMUSG00000081571, Nudcd2, Hmmr, ENSMUSG00000083662,
Adra1b, Rnf145, 4930597A21Rik, Ebf1, Gm37695, Gm22284, Gm12165, Adam19, Mir8100, Gm12173, Snord96a, Snord95, Mgat1, Mapk9, Sqstm1, Ltc4s, ENSMUSG00000082545, Cby3, ENSMUSG00000085564, Zfp2, Prop1, Msantd5l, Phykpl, Sar1b, Jade2,
Gm12205, Gm25930, Shroom1, Gm74490, Gm12212, Mir7671, Irf1, Csf2, Anxa6, Gm2a, Slc36a1os, ENSMUSG00000065806, ENSMUSG00000083657, Gm12247, Mrpl22, Zfp692, ENSMUSG00000087347, Or2z2, Zfp39, ENSMUSG00000086063, Btnl10, Rnf187, Trim17, H2ac25, H2bc26,
ENSMUSG00000106175, Trim11, 2310058D17Rik, Gjc2, Snap47, Jmjd4, Flcn, ENSMUSG00000087249, ENSMUSG00000085551, Med9, Med9os, 4930412M03Rik, Gm12265, Gid4, Atpaf2, Flii, Mief2, Mir5100, Gm23341, Shmt1, Usp22, Aldh3a2, Gm45605, Ulk2, Cenpv,
Ubb, ENSMUSG00000087120, ENSMUSG00000077457, Lrrc75a, Mmgt2, Tvp23b, ENSMUSG00000086677, Hs3st3b1, 9630013K17Rik, Elac2, Glp2r, Usp43, ENSMUSG00000055134, Pik3r5, Pik3r6, Ccdc42, Ccdc42os, Ctc1, Aurkb, ENSMUSG00000088787, Alox8, Rnf227, ENSMUSG00000098432, Atp1b2, Fxr2,
Mpdu1, Mir1934, Senp3, Tnfsf13os, Polr2a, Spem3, Plscr3, Tnk1, Kctd11, Cldn7, Gabarap, Acadvl, Asgr2, Zmynd15, Vmo1, Psmb6, Pld2, ENSMUSG00000072768, Gm12315, Kif1c, Inca1, ENSMUSG00000093858, ENSMUSG00000084139, Nup88, Dhx33,
Derl2, Mis12, ENSMUSG00000094154, ENSMUSG00000096455, Wscd1, Aipl1, Pimreg, ENSMUSG00000088747, Spns2, Gm12712, Atp2a3, Ctns, Shpk, Pafah1b1, Gm24211, Mettl16, Srr, Smg6, Gm22733, Slc43a2, ENSMUSG00000109715, ENSMUSG00000085088, Glod4, Mrm3, Gosr1,
Blmh, ENSMUSG00000088913, ENSMUSG00000082550, ENSMUSG00000102038, Gm10392, Gm12732, Nufip2, ENSMUSG00000081924, Pipox, Sez6, Phf12, Dhrs13, Dhrs13os, Eral1, Mir7653, Proca1, Spag5, Slc46a1, Tmem97, D11Bhm181e, Gm11196, Ccnq, Nos2, Ksr1, Gm24887,
Adap2, Rnf135, Cdk5r1, Gm11417, Gm17268, Gm11422, ENSMUSG00000081828, Slfn5, Slfn5os, ENSMUSG00000082726, Gm11425, ENSMUSG00000098995, ENSMUSG00000064856, 1700020L24Rik, Mmp28, Wfdc17, Heatr6, Lhx1, Lhx1os, Gm11431, Znhit3, ENSMUSG00000065011, Chct1, Tbx2, Rnft1,
Gm11478, Rad51c, Tex14, ENSMUSG00000088184, ENSMUSG00000098925, ENSMUSG00000105115, Gm25968, Mpo, Vezf1, ENSMUSG00000018378, ENSMUSG00000108634, Gm11510, Coil, Gm11496, Gm22534, Nog, Cox11, Stxbp4, Ca10, Ankrd40cl, Abcc3, Spata20, Gm11540, Gm11541, H1f9,
Sgca, Samd14, Pdk2, Itga3, Zfp652, Zfp652os, Abi3, Gngt2, Gm37179, ENSMUSG00000098425, Calcoco2, Mir196a-1, Cbx1, ENSMUSG00000081249, Nfe2l1, Osbpl7, Gm11574, Mir8103, Kpnb1, Npepps, Gm11592, Arhgap23, Mllt6, Mir6927, Fbxo47,
Gm11630, ENSMUSG00000082715, Gm11631, ENSMUSG00000098827, Stard3, 1700003D09Rik, ENSMUSG00000089223, Zpbp2, Gjd3, ENSMUSG00000077285, Ccr7, Krt222, Eif1, Hap1, P3h4, Acly, Dhx58, Rab5c, Kcnh4, Stat3, Naglu, Plekhh3, Cntnap1, Ccr10, Gm11615,
Gm28156, Mir6929, Ifi35, Nbr1, Brca1, ENSMUSG00000064702, ENSMUSG00000065251, ENSMUSG00000085594, Gm20659, ENSMUSG00000084200, Asb16, Atxn7l3, Bloodlinc, Slc25a39, ENSMUSG00000092641, Itga2b, Fzd2, C1ql1, Dcakd, Nmt1, Hexim1, Spata32, Lyzl6, Crhr1, ENSMUSG00000082706,
Itgb3, LOC115487808, Tanc2, Dcaf7, Gm11672, Gh, Ern1, Tex2, Nol11, Helz, Mir6932, ENSMUSG00000086078, Prkca, Gm11656, Rgs9, Map2k6, Sstr2, Sdk2, Btbd17, Gpr142, Cd300a, Btf3-ps13, Grin2c, Fads6, Ush1g,
Otop2, Cdr2l, Trim80, Jpt1, Sumo2, Gga3, Mrps7, Gm11703, Tmem94, Tsen54, Myo15b, Erln, Galk1, Unk, Trim47, Mrpl38, Fbf1, Galr2, Foxj1, Ubald2, Ube2o, Rhbdf2, Mgat5b, ENSMUSG00000093083, Septin9,
Gm11724, Tmem235, Socs3, ENSMUSG00000088119, Gm11748, Cbx2, Gaa, Nptx1, Gm11762, Rptor, ENSMUSG00000088670, Mir338, Mir3065, Gm11770, ENSMUSG00000043993, Slc25a10, ENSMUSG00000086929, Mafg, Sectm1b, Fn3krp, Rab10, ENSMUSG00000112105, Efr3b, Dnajc27, Pfn4,
Fam228b, Wdcp, Atad2b, ENSMUSG00000112694, Gdf7, Rhob, Pum2, Sdc1, ENSMUSG00000096940, Laptm4a, Ttc32, Osr1, Mycn, Gm35725, Trib2, ENSMUSG00000097580, Gm48605, Gm22303, Pdia6, Mir3066, Odc1, Gm49330, Gm9229, ENSMUSG00000113570, Gm48693,
ENSMUSG00000114129, Gm49700, Gm21989, ENSMUSG00000116627, Gm19196, Grhl1, Mboat2, 2900060N12Rik, Kidins220, ENSMUSG00000113774, Id2, Gm47705, Rsad2, Mir6937, Sntg2, Gm48100, Gm48808, ENSMUSG00000112779, Gm25913, Prkar2b, Gm33308, ENSMUSG00000112171, ENSMUSG00000077750, Hdac9, Snx13,
Gm48237, 9130015A21Rik, Tspan13, Gm25438, Mir1892, Sptssa, Snx6, Cfl2, ENSMUSG00000113209, Ppp2r3c, Prorp, Aldoart2, Foxa1, Rpl26-ps2, ENSMUSG00000112649, Pnn, Mia2, Gm4806, Gm31447, Rps29, ENSMUSG00000099021, ENSMUSG00000105788, ENSMUSG00000106279, Lrr1, ENSMUSG00000099250,
ENSMUSG00000105145, ENSMUSG00000105398, L2hgdh, Dmac2l, ENSMUSG00000065327, Sav1, Trim9, ENSMUSG00000112945, Daam1, Gpr135, ENSMUSG00000095382, Pcnx4, Dhrs7l, Dhrs7, Six1, Mnat1, Cdc50b, ENSMUSG00000087700, Snapc1, Gm11042, ENSMUSG00000113031, Syne2, Hspa2, 4930426I24Rik, Ppp1r36,
ENSMUSG00000073000, Sptb, Fntb, Gm47218, Gphn, Gm48226, Plek2, 9230116L04Rik, Gm17194, Rdh11, Zfyve26, Actn1, Gm47766, Gm47852, Gm47879, Susd6, Gm47941, Slc10a1, Mir3067, Ttc9, Gm49654, Dcaf4, Zfyve1, Rbm25, Gm47748,
Acot2, Acot6, ENSMUSG00000113776, Prox2, ENSMUSG00000113681, Batf, ENSMUSG00000075973, ENSMUSG00000106297, Ttll5, Erg28, ENSMUSG00000103301, 4732487G21Rik, ENSMUSG00000088403, ENSMUSG00000080443, Gstz1, Pomt2, Snw1, Gm48564, Gm25776, Gtf2a1, Flrt2, Galc, Gm47439, Gm47346, Gm47196,
Ttc7b, Rps6ka5, Ppp4r3a, D130020L05Rik, Slc24a4, Gm16339, Gm25203, Lyset, Moap1, Unc79, Prima1, Fam181a, Gm24334, Dicer1, Tcl1b2, Bdkrb2, Bdkrb1, Cyp46a1, Evl, Slc25a47, Mir3071, Mir434, Mir432, Mir136, Gm47187,
Ppp2r5c, 6030440G07Rik, ENSMUSG00000097081, Ckb, Gm15995, Zfyve21, Xrcc3, Atp5mj, Kif26a, Inf2, Siva1, Zbtb42, Clba1, Gm47474, ENSMUSG00000104729, Crip2, Crip1, Tedc1, Gm43310, Ighv2-2, ENSMUSG00000094164, ENSMUSG00000094951, ENSMUSG00000095866, ENSMUSG00000096670, ENSMUSG00000095565,
ENSMUSG00000095571, ENSMUSG00000096638, Ighv7-1, Ighv7-2, ENSMUSG00000076655, ENSMUSG00000103271, ENSMUSG00000076676, Ighv6-4, Ighv6-5, ENSMUSG00000076680, Ighv10-3, ENSMUSG00000102502, ENSMUSG00000103395, ENSMUSG00000094787, Gm37511, ENSMUSG00000099299, Ighv1-71, Ighv1-77, ENSMUSG00000105123, ENSMUSG00000094689, Zfp386, ENSMUSG00000093765, ENSMUSG00000099907, Gm20613, Dnah11,
Gm48838, Net1, Klf6, Idi1, Gm48574, Actn2, Heatr1, Ero1b, ENSMUSG00000065158, Gm48445, Gm48455, Gm48456, Gm48458, Gm48672, ENSMUSG00000094865, Amph, Epdr1, Sfrp4, Gpr141, Elmo1, Or2ad1, Trim27, Zscan26, Nkapl, H3c11,
Mir1983, H3c8, H2bc9, ENSMUSG00000104997, H3c3, H2bc3, H2ac5-ps, ENSMUSG00000106595, H4c2, ENSMUSG00000075029, H4c1, Armh2, Gm22358, Aldh5a1, ENSMUSG00000086448, Gpld1, Mrs2, Dcdc2a, Sox4, Cdkal1, E2f3, Uqcrfs1, Dusp22, ENSMUSG00000087276, Foxc1,
Mylk4, Serpinb6b, Serpinb9, Slc22a23, Eci2, Rpp40, Fars2, Lyrm4, Gm48765, Nrn1, Gm47711, ENSMUSG00000100932, Gm47753, Gm47754, Gm49351, Rreb1, Bmp6, Txndc5, ENSMUSG00000114638, Bloc1s5, Gm47400, Gm47061, Tfap2a, Gm35160, ENSMUSG00000114662,
ENSMUSG00000085759, Hivep1, Gm6049, Gfod1, Sirt5, Mcur1, Gm33195, Jarid2, Dtnbp1, ENSMUSG00000113553, Mylip, Atxn1, Cap2, ENSMUSG00000114752, Gm22960, Gm18807, Rnf144b, 4930471G24Rik, Gm36346, A330048O09Rik, Zfp169, ENSMUSG00000053181, ENSMUSG00000095214, Wnk2, Bicd2,
Spin1, Nxnl2, ENSMUSG00000091383, ENSMUSG00000106200, S1pr3, Sema4d, Gm37872, Nfil3, Gm48336, Gm16578, Arl10, ENSMUSG00000080454, Rnf44, Gprin1, Uimc1, Mxd3, Prr7, Mir6944, Dbn1, Pdlim7, Ddx41, ENSMUSG00000114633, Fam193b, Tmed9, Caml,
Pcbd2, Neudnr, Lect2, Gm22777, Gm48357, Gm48441, ENSMUSG00000114234, Ntrk2, Ctla2a, Gm49391, Ctsr, ENSMUSG00000061330, ENSMUSG00000095905, ENSMUSG00000113014, Gm3325, ENSMUSG00000113504, Gm48228, Zfp808, ENSMUSG00000076246, Zfp935, Gm48734, Mir3074-1, Mir24-1, ENSMUSG00000089854, Fancc,
Ptch1, Slc35d2, Prxl2c, Slc71a2, Zfp369, Zfp712, ENSMUSG00000114516, Zfp457, Zfp493, BC048507, Mtrr, Gm48556, ENSMUSG00000113980, ENSMUSG00000093587, Tert, Slc12a7, Gm47467, Gm46430, Rhobtb3, Mctp1, Pou5f2, ENSMUSG00000050334, Ccnh, Hapln1, Gm8546,
Tmem167, Xrcc4, Mtx3, A630019I02Rik, Cmya5, Homer1, Gm47088, Arsb, Gm47210, Lhfpl2, Gm32351, Tbca, Zbed3, Sv2c, ENSMUSG00000100475, Polk, Cert1, Gm48138, Hmgcr, Plp2rt, Enc1, ENSMUSG00000114425, Foxd1, ENSMUSG00000093116, ENSMUSG00000114598,
Gm18134, ENSMUSG00000062461, Map1b, Gm26559, Mccc2, Naip1, Gm29502, ENSMUSG00000114759, Gm41043, Cd180, Trappc13, Trim23, Shld3, Adamts6, Lrrc70, ENSMUSG00000042590, Kif2a, 3830408C21Rik, ENSMUSG00000093334, Ercc8, Ndufaf2, Elovl7, Depdc1b, ENSMUSG00000090358, Gapt,
Gm15290, Gm49496, Gm15287, Map3k1, Il6st, Ccno, Mcidas, Snx18, ENSMUSG00000114540, Fgf10, Paip1, Tmem267, 3110070M22Rik, Tcstv6a, ENSMUSG00000072723, Gm26661, Gm8396, Flnb, Dnase1l3, Rpp14, Pdhb, Kctd6, Acox2, Fam107a, Fhit,
Atxn7, Thoc7, Slc4a7, Gm47756, Gm47780, ENSMUSG00000114419, Gm47797, Top2b, Gm48321, Gm48781, Rtraf, Gng2, Dnajc9, Mrps16, Pofut4, ENSMUSG00000114728, Samd8, Lrmda, Gm52995, ENSMUSG00000114575, Rps24, Gm32307, Zcchc24, Gm27185, Anxa11,
Slmap, Arf4, ENSMUSG00000090861, Ccdc66, Chdh, Dcp1a, Sfmbt1, Glt8d1, Spcs1, Sema3g, Phf7, Ogdhl, ENSMUSG00000097794, Slc18a3, Arhgap22, Mapk8, Gdf10, Gm24998, Gm49201, Mmrn2, Gm49032, Nrg3, ENSMUSG00000114196, ENSMUSG00000115354, ENSMUSG00000089901,
Gm49087, Txndc16, Gpr137c, Mir5131, Gm15222, ENSMUSG00000115100, Samd4, ENSMUSG00000115410, Gm49134, Gm8353, Atg14, Tmem260, Slc35f4, Ttc5, Gm48938, Gm26782, Gm49342, Pnp, Rnase2a, Mettl17, Or5au1, Gm43766, Or10g3b, Trav8d-2, Trav16d-dv11,
Trav8n-2, Trav10, Trav9-4, Trav4-4-dv10, Trav5-4, Trav6-7-dv9, Trav8-2, Trav19, Trdv1, Mmp14, Lrp10, ENSMUSG00000115767, Haus4, Ajuba, 4931414P19Rik, ENSMUSG00000040840, Pabpn1, ENSMUSG00000072492, ENSMUSG00000100162, Gm23596, Pck2, Dcaf11, ENSMUSG00000053588, Gm49378, Tgm1,
Ltb4r1, Gm16973, Pspc1, Zmym5, 2410022M11Rik, Gm22498, Zmym2, Gm23593, Xpo4, Fgf9, Gm18080, Gm48447, Gm16301, Cab39l, Setdb2, ENSMUSG00000101797, Gm47810, Tnfrsf19, Sacs, Kpna3, Gm26916, ENSMUSG00000098967, Gm37820, Neil2, Pinx1,
Kif13b, Gm26225, Fbxo16, Zfp395, Gm48449, Esco2, Clu, Ptk2b, Adra1a, Dpysl2, Gm5464, Ppp2r2a, Ebf2, ENSMUSG00000093744, Gnrh1, Adam28, Gm47256, Rhobtb2, ENSMUSG00000114446, Pdlim2, Sorbs3, Bmp1, Lgi3, Reep4, Fhip2b,
Xpo7, Gfra2, Fndc3a, Rcbtb2, Itm2b, Med4, Sucla2, Gm18147, Tpt1, Gm4285, 1700108F19Rik, Ccdc122, Lacc1, Gm18368, ENSMUSG00000115637, Rgcc, ENSMUSG00000093684, Gm9748, Gm33121, Dach1, Bora, Mzt1, ENSMUSG00000115435, Gm34643, ENSMUSG00000114980,
4930432J09Rik, Gm4775, ENSMUSG00000115774, Cldn10, Dnajc3, Mbnl2, Farp1, Gpr18, Gm5089, Tmtc4, Fgf14, ENSMUSG00000115490, Fbxo4, Rimoc1, Gm2093, Ptger4, ENSMUSG00000088749, Rictor, ENSMUSG00000098281, Rpl19-ps6, Dnajc21, Rai14, 4930556M19Rik, Tars1, ENSMUSG00000089250,
ENSMUSG00000115607, Myo10, Marchf11, Otulin, Trio, Gm49233, Ctnnd2, Erich5, Kcns2, Gm24771, Fbxo43, Gm41300, Ncald, Gm24789, Gm49786, ENSMUSG00000097232, Gm25093, Sybu, Ext1, Ccn3, Sntb1, Gm22299, Atad2, Fbxo32, Gm15943,
Tmem65, Lratd2, 4930402D18Rik, Gm37947, Gm41336, Gm20405, Sla, St3gal1, Peg13, Ago2, Ptk2, Gm49066, Gm19811, Dennd3, Ptp4a3, Mroh5, Them6, Lynx1, Ly6k, Gm23747, Mroh6, Naprt, Eef1d, Tigd5, Parp10,
Cyc1, Scx, Dgat1, Adck5, Vps28, Tonsl, Kifc2, Lrrc14, Recql4, Lrrc24, Arhgap39, Rbfox2, Apol7b, Apol7e, Myh9, Gm22107, Gm36738, Elfn2, Mfng, Triobp, Ankrd54, Maff, ENSMUSG00000106626, Ddx17, Apobec3,
ENSMUSG00000116125, Pdgfb, Rpl3, ENSMUSG00000105167, Syngr1, Grap2, Tnrc6b, Gm49512, Adsl, Gm49537, Xpnpep3, St13, ENSMUSG00000069439, Ndufb11b, Srebf2, Cenpm, Wbp2nl, Naga, Serhl, Gm46495, Efcab6, Rtl6, Prr5, Arhgap8, Nup50,
5031439G07Rik, Siral2, Atxn10, Ppara, Cerk, ENSMUSG00000086424, Gm49467, Tafa5, Zbed4, Pim3, ENSMUSG00000093394, Plxnb2, Dennd6b, C230037L18Rik, ENSMUSG00000118456, Cpne8, Abcd2, Gm15383, Pdzrn4, Yaf2, Gm26371, Prickle1, Nell2, 4833422M21Rik, Arid2,
Scaf11, Gm41392, Slc38a1, Slc38a2, Gm38144, Pced1b, Endou, Slc48a1, Hdac7, Vdr, Tmem106c, Col2a1, Asb8, Ccdc184, H1f7, Or8s10, Gm34152, Drc2, Fkbp11, Rhebl1, Gm49442, Tuba1b, ENSMUSG00000116223, Gm49449, Tuba1c,
Mir6960, Fam186b, Smarcd1, Gm17349, ENSMUSG00000115938, ENSMUSG00000092014, Dip2b, ENSMUSG00000084688, Gm27209, Gm49492, Dazap2, ENSMUSG00000097093, Smagp, Gm16031, Tamalin, A330009N23Rik, Gm35853, Krt87, Gm49501, Spryd3, Sp1, Map3k12, Npff, ENSMUSG00000052414, Calcoco1,
Zfp597, ENSMUSG00000093262, Gm37186, Crebbp, Tfap4, Glis2, Hmox2, Anks3, Dnaaf8, Gm23483, Nagpa, Gm41414, ENSMUSG00000083505, Gm49549, Gm25805, Grin2a, Atf7ip2, Dexi, Gm49960, ENSMUSG00000093897, Txndc11, Cpped1, Mrtfb, ENSMUSG00000109857, Mir6365,
Gm25276, Gm15950, Cep20, Snai2, Cebpd, Spidr, Yars2, Fgd4, Spag6l, Gm49644, ENSMUSG00000116676, Mapk1, Ypel1, ENSMUSG00000096434, Gm24927, Crkl, Aifm3, Smpd4, AA914427, Prodh, Zdhhc8, Mir1306, Mir3618, ENSMUSG00000089044, Arvcf,
Tbx1, Gp1bb, Septin5, Gm49601, Cdc45, Ufd1, Gm15799, B3gnt5, A930003A15Rik, ENSMUSG00000099233, Gm49598, Yeats2, Ap2m1, Gm49745, Gm49744, ENSMUSG00000116808, Vwa5b2, Gm49748, Thpo, Gm9536, Gm49607, Igf2bp2, ENSMUSG00000098043, Etv5, ENSMUSG00000084511,
Dgkg, Eif4a2, St6gal1, BC106179, P3h2, Il1rap, Gm26569, 4632428C04Rik, Hes1, Lrrc15, Fam43a, Gm49756, Gm49757, AV205837, Bdh1, Gm15743, Meltf, ENSMUSG00000096112, Pigx, Cep19, Tnk2, Tnk2os, Gm26769, Fyttd1, Kalrn,
Mylk, Slc49a4, Parp14, ENSMUSG00000062279, ENSMUSG00000096823, Cstdc6, Iqcb1, Polq, Rabl3, Gtf2e1, Gsk3b, Adprh, ENSMUSG00000097576, B4galt4, Igsf11, Lsamp, 4932412D23Rik, Gm19522, Zbtb20, Gm49734, Gramd1c, Sidt1, Phldb2, Plcxd2, Retnlb,
Bbx, G730013B05Rik, 4930542D17Rik, Alcam, Nfkbiz, ENSMUSG00000116919, Cep97, Gm8900, ENSMUSG00000076360, Cdc50c, Cmss1, Cpox, Gm26019, Riox2, Epha3, Chmp2b, Vgll3, Gm49650, Gbe1, Hspa13, 4930578N18Rik, Gm22268, Nrip1, Usp25, Mir99ahg,
Btg3, D16Ertd472e, Mir155hg, Gm26153, ENSMUSG00000088249, App, Gm25896, ENSMUSG00000116536, Tiam1, Gm49708, Gm49709, ENSMUSG00000116582, ENSMUSG00000093256, Paxbp1, 4931406G06Rik, ENSMUSG00000081176, Olig2, Olig1, Il10rb, Mrps6, Slc5a3, Gm49711, Gm29805, ENSMUSG00000116964, ENSMUSG00000097139,
Runx1, Gm49723, Cbr1, Dop1b, Chaf1b, Gm49617, Sim2, Gm49620, ENSMUSG00000076304, Gm48979, Pigp, Ttc3, Dyrk1a, Zbtb21, ENSMUSG00000023795, Gm49798, ENSMUSG00000116838, Tiam2, ENSMUSG00000116691, Tmem181a, ENSMUSG00000096780, ENSMUSG00000093880, Ezr, Tagap, Rnaset2a,
Gm49673, T2, Pde10a, Gm24794, 4732491K20Rik, Gm49964, Airn, Dynlt2a3, Ermardl2, Gm6686, Chd1, Zfp960, Lix1, Ppp2r1a, Gm49761, Zfp948, Zfp995, Gm7052, Zfp947, 6330415G19Rik, Zfp13, Bicdl2, Pkmyt1, Kremen2, 9530082P21Rik,
Flywch2, Srrm2, Prss41, ENSMUSG00000098964, Abca17, Eci1, E4f1, Nherf2, Rps2, Snora78, ENSMUSG00000090101, Hs3st6, Cramp1, Unkl, Baiap3, Sox8, Cerox1, 4930541O19Rik, Gm50312, Gng13, Ciao3, Mir3082, Mcrip2, Mrpl28, ENSMUSG00000117622,
Gm50007, Gm16580, Neurl1b, Phf1, Gm50295, Lemd2, Mir7218, Grm4, Gm49773, Hmga1, Gm49774, Smim29, ENSMUSG00000116884, Nudt3, Gm49741, Rps2-ps9, Gm50238, Gm49874, Tead3, Gm49839, Gm49861, Armc12, Gm41506, Mapk13, Pnpla1,
Gm49868, Gm10045, Mtch1, Tbc1d22b, Tmem217, Tmem217b, Gm28052, Cmtr1, Ccdc167, ENSMUSG00000117434, Gm50017, Zfand3, Gm50019, ENSMUSG00000089222, Btbd9, Gm50240, Gm15318, Ubash3a, Wdr4, Ndufv3, Cbs, Cyp4f17, Gm50046, Rab11b, ENSMUSG00000090952,
Ndufa7, Rps28, Zbtb22, Tapbp, Pfdn6, Wdr46, H2-K2, AA388235, Brd2, Gm50336, H2-DMa, Psmb8, H2-Eb1, ENSMUSG00000092415, ENSMUSG00000083522, Cyp21a2-ps, Cyp21a1, Ehmt2, Neu1, Hspa1l, Hspa1a, Ddah2, Abhd16a, Prrc2a, Gm17705,
Aif1, Gm16181, Gm18733, Gm52987, 2300002M23Rik, ENSMUSG00000092219, Mdc1, ENSMUSG00000098716, Dhx16, Mir877, H2-T24, ENSMUSG00000092374, Gm20545, Gm20391, Gm20452, Polr1has, Polr1h, H2-M6-ps, H2-M5, Gabbr1, H2-M3, 9130008F23Rik, Cd2ap, Slc25a27, Cyp39a1,
Enpp4, Aars2, Lrrc73, Gm5093, Srf, Mea1, Klhdc3, Tbcc, Usp49, Frs3, Gm21981, n-R5s28, Gm20596, Treml2, Gm49893, Gm37173, ENSMUSG00000117009, Dazl, Gm49906, Satb1, ENSMUSG00000103753, Ebi3, Stap2, Chaf1a, Ptprs,
Rfx2, Mllt1, Gm49887, Alkbh7, Slc25a23, Crb3, Tnfsf9, Gm11110, Tnfsf14, Vav1, Gm49866, Vapa, Gm49871, ENSMUSG00000117335, Gm49925, Ddx11, Ptprm, Zbtb14, Akain1, ENSMUSG00000096988, Tgif1, Gm41611, Lpin2, 4930471L23Rik, Smchd1,
Gm22858, Lclat1, Xdh, Gm31645, Gm50021, Crim1, ENSMUSG00000117648, Heatr5b, Gpatch11, Prkd3, Dhx57, Morn2, ENSMUSG00000117375, Cdkl4, Map4k3, ENSMUSG00000054957, Pkdcc, Cox7a2l, Kcng3, Haao, ENSMUSG00000117564, ENSMUSG00000117393, Gm49979, Ppm1b, 1110020A21Rik,
Prkce, Stpg4, Calm2, ENSMUSG00000117361, ENSMUSG00000117414, Gm26612, Foxn2, Ppp1r21, Ston1, Nrxn1, Map3k8, 4833419F23Rik, Gm50096, Zfp438, Gm34804, ENSMUSG00000117425, ENSMUSG00000117556, Wac, ENSMUSG00000117505, Fzd8, Thoc1, Gm19052, Greb1l, ENSMUSG00000084693, Cables1,
ENSMUSG00000097440, Gprasp3, Hrh4, ENSMUSG00000117536, Gm50093, Taf4b, Kctd1, A830021F12Rik, Cdh2, ENSMUSG00000114088, Rprd1a, ENSMUSG00000095437, Fhod3, ENSMUSG00000054745, Tpgs2, AW554918, ENSMUSG00000091561, Iws1, Bin1, ENSMUSG00000097413, Tslp, Mir6361, Stard4, Epb41l4aos, Gm23639,
Epb41l4a, Cdc23, Cdc25c, ENSMUSG00000097755, ENSMUSG00000118380, Gm50146, Snhg4, Snora74a, Matr3, Prob1, Ube2d2a, Gm41693, Cystm1, Pfdn1, Hbegf, E230025N22Rik, Tmco6, Ndufa2, Ik, Zmat2, ENSMUSG00000104240, Pcdha9, Pcdhb4, Pcdhb17, Pcdhb19,
ENSMUSG00000102827, 3222401L13Rik, Pcdhga1, Gm37118, Pcdhga2, Pcdhgb2, Pcdhga5, Pcdhga8, Gm37165, Pcdhgb5, Pcdhga10, Pcdhga12, BC037039, Gm38182, Gnpda1, Ndfip1, Gm19100, Spry4, ENSMUSG00000118257, Arhgap26, Gm31019, Rbm27, Gm4013, Pou4f3, Dpysl3,
ENSMUSG00000088804, Lvrn, Gm49973, Dtwd2, Gm16283, Dmxl1, Tnfaip8, ENSMUSG00000086600, Hsd17b4, Snx24, Gramd2b, Slc12a2, Smim3, Synpo, Ndst1, Arhgef37, Mir145a, ENSMUSG00000114210, Malt1, Gm50246, Gm50119, Ccbe1, Gm15958, Pmaip1, Gm36092,
Mppe1, Impa2, Cidea, B430212C06Rik, Spire1, Gm8887, Ldlrad4, Mc5r, Gm50258, 4930546C10Rik, Poli, Mbd2, Mex3c, Smad4, Mbd1, Acaa2, ENSMUSG00000088689, Gm23119, ENSMUSG00000094153, Smad7, Gm20544, Ctif, ENSMUSG00000118004, Smad2, Atp5f1a,
Haus1, Pstpip2, Rbfaos, Rbfa, Hsbp1l1, Kcng2, D330025C20Rik, Gm50292, Gm26012, Gm50355, Zfp516, ENSMUSG00000100430, ENSMUSG00000118225, Socs6, Gm50432, Cpt1a, Gm48683, Lrp5, 1810055G02Rik, Gm36608, Gm50383, Ndufs8, ENSMUSG00000024869, Gm16312, Nudt8,
4833408A19Rik, Cdk2ap2, Pitpnm1, Tmem134, Rad9a, Gm30082, Pold4, Mir6985, Grk2, Rhod, A930001C03Rik, 2010003K11Rik, Peli3, Brms1, Rin1, Cd248, LOC132660285, Rab1b, Klc2, ENSMUSG00000117710, Pacs1, 4930481A15Rik, Drap1, AI837181, ENSMUSG00000088909,
Gm25432, Snx32, Ehbp1l1, Scyl1, ENSMUSG00000098462, Neat1, ENSMUSG00000094281, Arl2, ENSMUSG00000084742, Gm50198, Sf1, ENSMUSG00000079467, ENSMUSG00000052188, Mir5046, Gm53015, Rps6ka4, Fermt3, Macrod1, Gm50232, Zfta, Rtn3, 9830166K06Rik, Taf6l, Hnrnpul2, Ttc9c,
Gm50139, Lrrn4cl, Ganab, Eml3, Rom1, Gm50321, Best1, Fads3, Fads2, Fads1, Myrf, ENSMUSG00000118330, Syt7, Vwce, Vps37c, Tmem132a, Ms4a19, Gm28935, ENSMUSG00000088598, Gm45119, Cep78, C130060C02Rik, Vps13a, ENSMUSG00000046388, Rfk,
Carnmt1, Zfand5, Gm50129, Cemip2, Apba1, Gm50308, Fxn, Tmem252, Foxd4, Vldlr, Ak3, Gm9895, Gm50425, ENSMUSG00000068466, Ranbp6, Gm50380, Uhrf2, 9130016M20Rik, Sgms1os1, Pten, Ankrd22, Stambpl1, Gm50239, Ifit1, Ifit1bl2,
Gm50173, ENSMUSG00000117990, Hectd2, A330032B11Rik, Cpeb3, Gm38345, Myof, Plce1, Tbc1d12, Cyp2c55, ENSMUSG00000093303, Cc2d2b, Ccnj, Pik3ap1, Slit1, Arhgap19, Frat2, Gm46644, Gm6937, Golga7b, Entpd7, Cpn1, Cwf19l1, Gm50334, Gm50337,
Sec31b, Mir6405, Slf2, 4930414N06Rik, Sfxn3, Tlx1, ENSMUSG00000100417, Npm3, Gm15491, Oga, Armh3, 4930505N22Rik, Ldb1, Fbxl15, Slc68a1, Gm24610, Calhm2, Calhm3, Sh3pxd2a, Gm19557, Cfap58, Sorcs3, Gm45352, Sorcs1, Gm30381,
4833407H14Rik, Smc3, Gm50402, Gm16299, Gpam, ENSMUSG00000118099, Zdhhc6, Vti1a, Gm22271, Gm17197, Ablim1, Fhip2a, B230217O12Rik, Trub1, Gm50285, Gfra1, Mir3086, ENSMUSG00000053117, Cacul1, ENSMUSG00000092655, Prdx3, Rpp38, Gm36988, Phyh, Dhtkd1,
Echdc3, ENSMUSG00000085716, Taf3, ENSMUSG00000103570, Gm13261, ENSMUSG00000102196, Pfkfb3, Gm37975, ENSMUSG00000082727, Il15ra, Itga8, Trdmt1, Vim, Gm37126, Hacd1, Gm13320, Cacnb2, ENSMUSG00000075525, Gm13312, Skida1, Mllt10, ENSMUSG00000086882, Bmi1, 4930426L09Rik, Pip4k2a,
Msrb2, Gm13344, Ptf1a, Ptf1aos, Arhgap21, Gm13375, Gm13357, Nsmf, ENSMUSG00000092845, Noxa1, Tor4a, Anapc2, Ssna1, ENSMUSG00000088171, Fut7, Abca2, Fbxw5, Ajm1, Rabl6, Fcna, Inpp5e, Sec16a, 0610009E02Rik, Notch1, Egfl7,
Gm20532, Dipk1b, Snhg7os, Rpl7a, Gm23969, Rexo4, Slc2a6, Pierce1, Gfi1b, Rapgef1, ENSMUSG00000048316, Prrt1b, Zdhhc12, Endog, Crat, Ier5l, Cstad, Usp20, Qrfp, Dnm1, Ciz1, Lcn2, Gm37169, St6galnac4, St6galnac6,
Tor2a, Lrsam1, Gm38299, Garnl3, Lmx1b, ENSMUSG00000052951, ENSMUSG00000081244, Gm13448, Rab14, Stom, Glt6d2, Dab2ip, Gm43760, ENSMUSG00000087187, Gm44063, Gm44283, Lhx2, ENSMUSG00000082931, ENSMUSG00000095278, Olfml2a, Gm13473, Gm13474, Wdr38, ENSMUSG00000085755, ENSMUSG00000098566,
Gm13470, Lypd6, Rnd3, Rbm43, Fmnl2, Gm22298, Galnt13, Gm13546, Acvr1c, ENSMUSG00000086603, Marchf7, Ly75, Rbms1, Cobll1, ENSMUSG00000086881, Scn3a, Scn2a, Ttc21b, Scn1a, ENSMUSG00000085386, Spc25, Lrp2, Fastkd1, Klhl23, Ssb,
Gad1os, Itga6, Gm26408, Cdca7, ENSMUSG00000092851, ENSMUSG00000084213, Gpr155, ENSMUSG00000087176, Hoxd10, Hoxd8, ENSMUSG00000052371, Gm13652, ENSMUSG00000100303, Fkbp7, Cwc22, Itga4, Cerkl, Zfp804a, Zswim2, Ube2l6, Slc43a3, ENSMUSG00000080752, Or4c3, Psmc3, Arfgap2,
Snord67, Mir6999, Phf21a, Mir1955, ENSMUSG00000085261, Chst1, Syt13, Tspan18, Gm13807, Cd82, Accsl, Hsd17b12, ENSMUSG00000075020, Iftap, Gm13905, ENSMUSG00000085417, Cat, Caprin1, Cd59a, Hipk3, ENSMUSG00000077236, Qser1, ENSMUSG00000083856, Elp4, Immp1l,
Mpped2, Bdnf, Gm20638, Lgr4, Ccdc34, Meis2, D330050G23Rik, Gm25514, ENSMUSG00000099470, Rasgrp1, Thbs1, Gm13986, Fsip1, Gpr176, Eif2ak4, Ccdc9b, Ivd, Rpusd2, Rmdn3, Dnajc17, Zfyve19, Spint1, Rhov, Dll4, Gm14207,
Nusap1, Oip5, ENSMUSG00000082029, ENSMUSG00000081416, Rtf1, Itpka, Pla2g4e, ENSMUSG00000087555, Snap23, Haus2, Lrrc57, Cdan1, AV039307, Ttbk2, Snord3b-ps2, Map1a, Ppip5k1, Ell3, Serf2, ENSMUSG00000081967, Frmd5, Ctdspl2, Mageb3, Trim69, Sord,
Gm24409, Gatm, Spata5l1, Sqor, Fbn1, ENSMUSG00000053615, Shc4, Cops2, Gabpb1, ENSMUSG00000098024, Usp50, Mir3473g, Astl, Adra2b, Kcnip3, Mrps5, Gm14244, ENSMUSG00000093203, ENSMUSG00000109931, Fbln7, Zc3h6, Gm10762, Ttl, ENSMUSG00000087151, Polr1b,
AI847159, Nop56, Gm24451, ENSMUSG00000084694, Adissp, Cenpb, Rnf24, Prnp, Prn, Prnd, Slc23a2, Gm14051, Prokr2, Rpl23a-ps4, Gm38455, Fermt1, ENSMUSG00000081243, Gm14210, Gm14056, Ndufaf5, Esf1, Flrt3, Gm11673, Gm26165, Polr3f,
Dzank1, ENSMUSG00000092833, Slc24a3, Ralgapa2, ENSMUSG00000098763, Cd93, Zfp1005, 3300002I08Rik, Gm14128, Entpd6, Pygb, Abhd12, Ninl, Nsfl1c, Rspo4os, Scrt2, Srxn1, Defb28, Defb29, Defb36, ENSMUSG00000093306, Ttll9, ENSMUSG00000082283, Nol4l, Gm21850,
Actl10, Pxmp4, Rpl5-ps2, Ncoa6, Acss2, Gss, ENSMUSG00000085010, Mmp24os1, Uqcc1, Gm15557, Spag4, Cpne1, Rbm12, Gm28036, Gm14173, ENSMUSG00000076230, Dlgap4, Gm14169, Tgif2, 5730471H19Rik, Gm25407, Bpi, Sack1d, Lpin3, Gm16751,
Ptprt, 9430021M05Rik, Mybl2, Mir7003, ENSMUSG00000096635, Pkig, Ccn5, Kcnk15, ENSMUSG00000084446, Gm24473, Spint5, Ube2c, ENSMUSG00000086453, Ctsa, Neurl2, Ncoa5, Cd40, Cdh22, Gm25569, Ocstamp, Gm11461, Ncoa3, Gm11464, Gm14267, ENSMUSG00000088063,
Arfgef2, ENSMUSG00000083436, Kcnb1, 1110018N20Rik, B4galt5, Ube2v1, ENSMUSG00000087648, Adnp, Atp9a, Gm25214, ENSMUSG00000083793, Mc3r, Mims2, Tfap2c, ENSMUSG00000093160, Cimip1, Nelfcd, Phactr3, Cdh4, Lsm14b, Lama5, Mrgbp, Eef1a2, Tpd52l2, Dnajc5,
Zc2hc1a, Hey1, Tpd52, Zfp704, Fabp5, ENSMUSG00000102834, Ralyl, Dnajc5b, Hps3, Hltf, Nlgn1, Fndc3b, Pld1, Gm33051, Egfem1, Mecom, ENSMUSG00000069074, ENSMUSG00000065361, ENSMUSG00000102505, Lrrc34, Lrriq4, Sec62, ENSMUSG00000097786, Skil, Zfp639,
ENSMUSG00000098622, ENSMUSG00000106584, Dnajc19, ENSMUSG00000105222, Mir1897, Sox2ot, Gm42693, ENSMUSG00000106096, Gm42208, Anxa5, 1810062G17Rik, Mir7009, Exosc9, Bbs7, Cetn4, Bbs12, Gm43439, Afg2a, Nudt6, 4930594O21Rik, Spry1, Gm42922, Gm43820, Ankrd50, Gm44524
